Organism: Mus musculus
Source: MSigDB 2026.2.Mm, Mammalian Phenotype Ontology

Members (21):
- Gnas (GNAS complex locus)
- Cacna1e (calcium channel, voltage-dependent, R type, alpha 1E subunit)
- Dbh (dopamine beta hydroxylase)
- Ghr (growth hormone receptor)
- Pdyn (prodynorphin)
- Crebbp (CREB binding protein)
- Ffar1 (free fatty acid receptor 1)
- Ncoa3 (nuclear receptor coactivator 3)
- Gpr68 (G protein-coupled receptor 68)
- Paupar (Pax6 upstream antisense RNA)
- Pitpna (phosphatidylinositol transfer protein, alpha)
- Pcsk2 (proprotein convertase subtilisin/kexin type 2)
- Cacna1b (calcium channel, voltage-dependent, N type, alpha 1B subunit)
- Cacna1c (calcium channel, voltage-dependent, L type, alpha 1C subunit)
- Chrm3 (cholinergic receptor, muscarinic 3, cardiac)
- Onecut1 (one cut domain, family member 1)
- Foxa1 (forkhead box A1)
- Pcsk1 (proprotein convertase subtilisin/kexin type 1)
- Hint2 (histidine triad nucleotide binding protein 2)
- Scg5 (secretogranin V)
- Gper1 (G protein-coupled estrogen receptor 1)

Gene list: MP_DECREASED_CIRCULATING_GLUCAGON_LEVEL
reduction in the blood concentration of the peptide hormone secreted by the alpha cells of the pancreas that normally plays an important role in regulation of blood glucose concentration, ketone metabolism, and several other biochemical and physiological processes
Exact source: MP:0002696
